kpr vs kp 1.5FC down-reg
Homo sapiens, Enrichr library Enrichr Users Contributed Lists 2020

Set type: gene lists contributed by users
Resource: https://maayanlab.cloud/Enrichr

Genes (347):
AARS2, ABCA13, ABCC4, ABHD1, ABHD15, ABHD2, ABHD6, ACACB, ACADM, ACSL1, ACSM3, ACSS2, ADI1, ADIPOR2, AHRR, ALAS1, ALDH1A1, ALDH2, ALG2, AMACR, ANXA8, ANXA8L1, AP1S2, APBB2, APOBR,
APPL2, AREG, ARFGAP3, ATP1A1, ATP8A2, AVPR1A, B4GALNT1, BBS10, BHLHE41, BRD2, C1GALT1, CACHD1, CALM1, CALR3, CAMK2N2, CBLB, CCDC25, CEACAM16, CHCHD5, CHPF, CHST11, CIDEA, CITED2, CKB, CLCN1,
CLU, CLUH, CMBL, CMTM4, CORO6, CPT1A, CPT2, CRY2, CSRNP2, CTH, CXCL12, CYP11A1, DACT1, DAG1, DEPTOR, DERL1, DESI1, DHTKD1, DMBT1, DOC2B, DOK3, DOK7, DRAXIN, DUSP18, DUSP28,
DYM, DYRK2, EAF1, EMB, EMC1, ENAH, ENPP5, ENTPD5, EPHA5, EPHA7, ERLIN1, ERLIN2, ERP29, ESD, ETV6, EXOC3, FAM151B, FAM20C, FAM53B, FBLN2, FBXL16, FBXO36, FDX1, FGFRL1, FITM2,
FKBP14, FNDC3B, FOXO3, FRAT1, FRMPD3, FRS2, FUCA2, FYN, FZD1, GALNT6, GAN, GBE1, GCLC, GCLM, GCOM1, GDF15, GDNF, GLRX, GLS, GOLT1B, GPAM, GPC1, GPC4, GPR137B, GPX3,
GSS, GSTA1, GSTA2, GSTA3, GSTA5, GSTO1, HADH, HIPK2, HMOX1, HOXC9, HPGD, HS6ST2, IDH1, IGFBP2, IGSF11, IL17RA, INHBA, ISG20, ITGA11, ITGB3, ITLN1, ITLN2, ITPK1, JAM2, KDELR3,
KLHL26, KLHL31, LCORL, LGALS3BP, LGMN, LHFPL2, LMCD1, LONP1, LOX, LPGAT1, LRRC39, LRRFIP1, LSM6, MAB21L3, MAGED1, MAMLD1, MAP1B, MASP1, MBLAC2, MCFD2, MCTP1, ME1, ME3, MED10, MFAP3L,
MFGE8, MFSD8, MGAT4B, MGST3, MIA3, MIMS2, MINPP1, MLPH, MLST8, MME, MPDU1, MPEG1, MPV17L, MRPL37, MRPS18A, MT-ND5, MTF1, MTHFD2, MTHFD2L, MUC2, MYO7A, MYZAP, NAA11, NAGS, NCAM1,
NHLRC1, NOL6, NPR3, NQO1, NRIP1, NUAK1, NUCB2, NUDT10, NUDT11, OCIAD1, OSGIN1, OSGIN2, P4HB, PAQR7, PARM1, PAX2, PDE3A, PDE4D, PEX5, PFKFB1, PGD, PGM3, PHF20L1, PKM, PLBD1,
PLCXD2, PLEKHO2, PLXNC1, POLR2K, POLR2M, POMT1, PPARG, PPCS, PPP1R15A, PPP1R16B, PRDX2, PRLR, PRPF4, PRRG2, PRSS23, PRSS35, PTGS2, QPCT, RAB15, RAB31, RAB3IP, RAMP1, RB1, REPIN1, RGCC,
RGS12, RHOB, RIPK2, RNASEH2A, RNF11, RNF128, RNF183, ROPN1L, RORA, SCAP, SCRN1, SCX, SDC1, SDC3, SEC24A, SELENBP1, SERPINE2, SERPINI1, SGK1, SGPP2, SH3BGR, SIDT2, SLC12A6, SLC12A7, SLC23A2,
SLC24A2, SLC25A10, SLC25A30, SLC25A33, SLC35F6, SLC37A2, SLC38A6, SLC39A14, SLC40A1, SLC41A3, SLC6A6, SLC6A8, SLC7A1, SLC9A7, SLCO2A1, SLITRK4, SNRPN, SNURF, SOBP, SPHK1, SPP1, SPPL2A, SRCIN1, SRPRB, SRR,
SSR1, STAU2, STC1, STK3, STOM, SUB1, TAP2, TBC1D4, TBC1D8, TBX18, TCF4, TCN2, TGFBR1, THSD7A, TIAM2, TKT, TMEM177, TMEM230, TMEM64, TMEM86A, TNFAIP6, TNFRSF21, TNFSF18, TNNT2, TOB1,
TSPAN15, TST, TTC12, TTC17, TUSC1, TXLNA, TXNDC2, TXNL4A, UBE2O, UBE2V2, UFM1, UHMK1, UXS1, VAPA, VEGFA, WDR25, WFS1, WHRN, WIPI1, XRRA1, ZBTB38, ZMIZ1
